Gene list: TIF35
Organism: Saccharomyces cerevisiae
Source: YeastEnrichr library PPI Hubs BioGRID 2018
Set type: interaction partners of the named gene

Genes (66):
- BFR1 (Bfr1p)
- BRE5 (Bre5p)
- CKB2 (casein kinase 2 regulatory subunit CKB2)
- CLU1 (translation initiation factor 3 subunit CLU1)
- CRM1 (exportin CRM1)
- CSE4 (centromeric DNA-binding histone H3-like protein CSE4)
- DED1 (DEAD-box ATP-dependent RNA helicase DED1)
- DHH1 (DExD/H-box ATP-dependent RNA helicase DHH1)
- DSN1 (MIND complex subunit DSN1)
- DUF1 (Duf1p)
- ECM2 (Pre-mRNA-splicing factor ECM2)
- FUN12 (translation initiation factor eIF5B)
- GCD11 (translation initiation factor eIF2 subunit gamma)
- GIS2 (mRNA-binding translational activator GIS2)
- GLE1 (nucleoporin GLE1)
- GNA1 (glucosamine 6-phosphate N-acetyltransferase)
- HCR1 (translation initiation factor eIF3 core subunit j)
- HHF1 (histone H4)
- HHF2 (histone H4)
- HHT1 (histone H3)
- HHT2 (histone H3)
- HOG1 (mitogen-activated protein kinase HOG1)
- HSP82 (Hsp90 family chaperone HSP82)
- HYP2 (translation elongation factor eIF-5A)
- LAS1 (rRNA-processing protein LAS1)
- MMS22 (Mms22p)
- NAB2 (mRNA-binding protein NAB2)
- NIP1 (translation initiation factor eIF3 core subunit c)
- PAB1 (polyadenylate-binding protein)
- PRT1 (translation initiation factor eIF3 core subunit b)
- PUF3 (mRNA-binding protein PUF3)
- RLI1 (Fe-S cluster-binding ribosome biosynthesis protein)
- RPG1 (translation initiation factor eIF3 core subunit a)
- RPL16A (60S ribosomal protein uL13 RPL16A)
- RPS10B (40S ribosomal protein eS10 RPS10B)
- RPS11A (40S ribosomal protein uS17 RPS11A)
- RPS17A (40S ribosomal protein eS17 RPS17A)
- RPS1B (40S ribosomal protein eS1 RPS1B)
- RPS20 (40S ribosomal protein uS10 RPS20)
- RPS22A (40S ribosomal protein uS8 RPS22A)
- RPS22B (40S ribosomal protein uS8 RPS22B)
- RPS3 (40S ribosomal protein uS3 RPS3)
- RPS5 (40S ribosomal protein uS7 RPS5)
- RPS7A (40S ribosomal protein eS7 RPS7A)
- RPS8A (40S ribosomal protein eS8 RPS8A)
- SAM50 (SAM complex subunit SAM50)
- SBP1 (Sbp1p)
- SCP160 (Scp160p)
- SEC27 (coatomer subunit beta')
- SRO9 (Sro9p)
- SSA1 (Hsp70 family ATPase SSA1)
- SSB2 (Hsp70 family ATPase SSB2)
- SUA7 (transcription factor SUA7)
- SUI1 (translation initiation factor eIF1)
- SUP35 (translation termination factor GTPase eRF3)
- SUP45 (translation termination factor eRF1)
- SYH1 (Syh1p)
- TDA2 (Tda2p)
- TIF3 (Tif3p)
- TIF34 (translation initiation factor eIF3 subunit i)
- TIF35 (translation initiation factor eIF3 core subunit g)
- TIF5 (translation initiation factor eIF5)
- TMA108 (Tma108p)
- TMA46 (translation machinery-associated protein TMA46)
- TOM1 (E3 ubiquitin-protein ligase TOM1)
- UBP3 (mRNA-binding ubiquitin-specific protease UBP3)
